Disease: cortical dysplasia-focal epilepsy syndrome
Species: Homo sapiens
Database: Alliance of Genome Resources disease annotations
Description: A brain disease that is characterized by cortical dysplasia, focal epilepsy, macrocephaly, and diminished deep-tendon reflexes that has material basis in autosomal recessive inheritance of homozygous or compound heterozygous mutation in the contactin associated protein like 2 (CNTNAP2) gene on chromosome 7q35-q36.
Identifier: DOID:0090130
Synonyms: CDFES; CDFE syndrome; PITT-HOPKINS-LIKE SYNDROME 1
Parent terms: is a autosomal recessive disease; is a Pitt-Hopkins syndrome
Evidence codes: IAGP association of genotype and phenotype; IEA electronic annotation

Associated genes (1):
- CNTNAP2 (contactin associated protein 2): implicated, IAGP PMID:19896112; IAGP | implicated via orthology, IEA based on Cntnap2 (Mmu)
